Organism: Rattus norvegicus
Source: Gene Ontology annotations
Aspect: molecular function
Evidence codes: IBA biological aspect of ancestor; IEA electronic annotation; ISO sequence orthology; ISS sequence or structural similarity

Genes annotated directly (9):
- Ddx21 (DExD-box helicase 21): enables, ISS; IEA; ISO
- Ccnt2 (cyclin T2): enables, IEA; ISO
- Hexim1 (HEXIM P-TEFb complex subunit 1): enables, ISS; IBA; ISO
- Celf3 (CUGBP, Elav-like family member 3): enables, IEA; ISO
- Larp7 (La ribonucleoprotein 7, transcriptional regulator): enables, ISS; ISO
- Hexim2 (HEXIM P-TEFb complex subunit 2): enables, ISO
- Ccnt1 (cyclin T1): enables, ISO
- Mepce (methylphosphate capping enzyme): enables, ISO
- Cdk9 (cyclin-dependent kinase 9): enables, ISS; ISO

GO term: 7SK snRNA binding
Binding to a 7SK small nuclear RNA (7SK snRNA).
Identifier: GO:0097322
Synonyms: 7SK small nuclear RNA binding
Parent terms: is a snRNA binding
